abnormal dynamic protein localization to cell tip
Schizosaccharomyces pombe, PomBase single-locus phenotype annotations

A cell phenotype in which a protein that is normally dynamically localized to one or both cell tips shows an abnormal temporal pattern of localization. For example, a protein may move from one cell tip to the other at an altered frequency or amplitude.

Identifier: FYPO:0007285
Synonyms: abnormal dynamic protein localization to cell end; abnormal dynamic protein localization to cell tip during vegetative growth
Parent terms: is a abnormal protein localization to cell tip; is a abnormal dynamic protein localization pattern

Genes whose perturbation gives this phenotype (2):
- myo1 (myosin I myo1): myo1delta (deletion, microscopy) PMID:39012625
- rga6 (Rho-type GTPase-activating protein Rga6): rga6+ (wild_type, Overexpression, Western blot assay) PMID:26960792
